# polyol pathway

Organism: Rattus norvegicus
Source: Rat Genome Database Pathway Ontology annotations
Evidence codes: IDA direct assay

The polyol pathway is triggered by excess glucose which is reduced to sorbitol in the first step which requires NADPH as a cofactor. Sorbitol is eventually converted to fructose. Sorbitol, which is membrane impermeable and metabolites of fructose which can lead to the production of AGEs (advance glycation endproduct), along with other pathways affected by a hyperglycemic state are thought to be associated with the pathophysiology of diabetic retinopathy. The intermediate sorbitol in the pathway is a sugar alcohol; sugar alcohols are a class of polyols - alcohol molecules with multiple hydroxyl groups.

Genes annotated directly (1):
- Akr1b1 (aldo-keto reductase family 1 member B1): IDA PMID:11370705

Identifier: PW:0001520
Parent terms: is a carbohydrate metabolic pathway; is a glucose reduction pathway
